# hsa-miR-3591-3p

Organism: Homo sapiens
Source: Harmonizome dataset TargetScan Predicted Conserved microRNA Targets
Set type: microRNA
Association: target gene-microRNA associations predicted using conserved miRNA seed sequences
Measurement: association by computational motif search

Genes (374):
FKBP3, SACK1H, TMCC3, SNRPB2, NAP1L5, CCAR1, SMARCE1, FAM117A, PCDH19, DDX4, FAM135A, WDR82, PPP1R1A, NUDT3, ZNF608, RPS10-NUDT3, WWC1, SRSF2, WTAP, ZNF800, AMIGO2, SCAI, CACNB4, TMEM94, RCOR3,
DDAH1, RSRC2, MYCL, MLANA, RAI14, RPS6KA2, RABL3, ATP1B1, MTF2, HERC3, CCDC158, GRID1, ARF3, ATRNL1, CREBBP, SNRK, UBE4B, TBX5, FOXA1, MAP3K1, MTF1, TAP1, MYBPH, C21orf91, CBX4,
RBM33, CHORDC1, SS18L1, PDCD10, TMEM164, UBN1, UNC5D, MYRF, TMEM242, PCDHA5, PCDHA4, CTPS1, PCDHAC2, PCDHA12, PCDHAC1, PCDHA2, PCDHA6, PCDHA1, PCDHA3, PCDHA8, PCDHA13, PCDHA11, PCDHA10, PCDHA9, ZNF217,
PCDHA7, PPFIA2, PTPDC1, NAA15, FYTTD1, DR1, GRIA2, ST20-MTHFS, MTHFS, MYB, TRIO, SMAD7, BANP, RNASEL, MDM4, KIF5A, PGAP1, ZFHX3, SHTN1, RPRD1B, CAMK2A, HOXC9, UST, C1orf122, ZDHHC8,
PHYHIPL, ZIC5, NKAIN1, CHIC1, RTN3, GRM5, ARHGAP35, BCL2L11, SERAC1, CCDC184, NSUN3, CNIH3, PPT1, H3-3A, ST3GAL1, CLEC4D, IQGAP1, CDH8, CEBPB, DYRK1A, GAP43, STK38L, MAB21L1, ETV6, TXNDC15,
SUMO1, CRLS1, TOMM70, DDIT4L, MSI1, ZNF609, CHIC2, ZC3H12C, UBE2L3, KY, UCHL5, HNRNPH1, GGCX, SRRM4, TMF1, LANCL2, PBRM1, SRCIN1, LSAMP, GPD2, PDK3, CHL1, PPP6R3, SMG7, TMEM170B,
ZNF704, SLC14A1, FAT3, MAT2A, UNC13A, EPC2, MMD, STMN4, ZSWIM5, NDRG3, MAP2K4, ZRANB2, MAP1B, ETF1, FOXO3, KIN, LMO7, SLC25A53, MTA2, LAMP1, SEH1L, TFRC, DAXX, TMEM229B, DCUN1D4,
ELL, MIA3, ITGB8, DCAF10, FBXO11, ZBTB46, DAB2IP, PEG3, SLC7A14, SPATS2L, SLC7A11, CDK14, MAGEL2, UBE3B, NRG3, ST8SIA2, SLC7A2, KCTD7, IPCEF1, RBM14, PPARGC1B, ZBTB18, MOSPD1, KMT2A, CYLD,
HILPDA, ARL3, CADM1, MTMR9, SMARCA2, LRP6, ZNRF1, TYW5, YWHAG, TNPO3, M6PR, MAP4K3, RAB39B, AKAP6, GPM6A, LHFPL4, UMPS, CCT4, RPS6KA6, ZNF697, HOXA11, FRMPD4, ESYT2, LOX, B3GALNT2,
ARHGEF7, CALM1, PTGR3, CSRNP2, KIRREL3, MYSM1, HOXC11, SDC2, ZNF518A, TANC2, PDE4B, CDC27, NFYB, PABPC1L2B, STAMBP, MON2, BAZ2A, TNRC6B, ACOT7, AMD1, PABPC1L2A, ATRN, ASH1L, NCALD, PRPF40B,
TSPAN3, ZYG11B, BTG1, HOXD3, CNBP, TMOD1, PCGF5, RUNX1T1, ZDHHC14, CPEB2, ADAMTSL1, KCTD20, ELOVL4, TCF7L2, TIAL1, ATG9A, PAX6, SUSD5, TBX18, UBE2K, AQP5, PAFAH1B2, TRIQK, B4GALT1, FOXN3,
NMT2, AFF2, PTPN11, ANKRD40, ABI2, ADRA2B, NRP1, FRS2, PLAGL2, NAV3, PIK3R3, DTX4, SETBP1, GLRX5, MAGT1, B4GALT5, ZC3H4, PATJ, C11orf91, SIRPA, KPNA3, CLTC, CD274, HIPK1, ATP2B1,
TSC1, KCNJ11, NECTIN1, NRXN3, L2HGDH, ATP6V0B, TLK2, SLC39A10, SMG1, PPM1F, NUFIP2, CPEB4, NFIB, OCLN, MEF2A, EFNB2, KBTBD6, UBXN7, MAP2, PAG1, DIP2A, SOX4, NHSL3, TET3, ELAVL2,
NDST1, DNAJC6, INSIG1, STRBP, BCL11A, COL19A1, CX3CL1, TTPAL, CHD7, EPB41L1, LIN7C, RNF157, GNAZ, LUC7L3, FARP1, LRIG1, RC3H1, RBM12, NEGR1, KCNK10, PEDS1, CAPRIN1, PDE4D, PSMF1, LRRC8C,
RBMS3, NFAT5, SERBP1, RNF41, DCLK1, RRP15, MTDH, SGCD, ATP2A2, GABRG1, ESRRG, ZMIZ1, ZC3H7B, SIKE1, HLF, CAMK2D, NLN, MOB1B, SRGAP3, EEIG1, LMTK2, RBFOX2, BTBD9, TMEM135

Link: http://www.targetscan.org/cgi-bin/targetscan/vert_70/targetscan.cgi?mirg=hsa-miR-3591-3p
